# GABPA (part 3 of 4)

Organism: Homo sapiens
Source: Harmonizome dataset ENCODE Transcription Factor Targets
Set type: transcription factor
Association: target gene-transcription factor associations by binding of transcription factor near transcription start site of gene
Measurement: transcription factor DNA-binding by ChIP-seq

GA binding protein transcription factor, alpha subunit 60kDa. This gene encodes one of three GA-binding protein transcription factor subunits which functions as a DNA-binding subunit. Since this subunit shares identity with a subunit encoding the nuclear respiratory factor 2 gene, it is likely involved in activation of cytochrome oxidase expression and nuclear control of mitochondrial function. This subunit also shares identity with a subunit constituting the transcription factor E4TF1, responsible for expression of the adenovirus E4 gene. Because of its chromosomal localization and ability to form heterodimers with other polypeptides, this gene may play a role in the Down Syndrome phenotype. Two transcript variants encoding the same protein have been found for this gene. [provided by RefSeq, Oct 2010] (NCBI Entrez Gene Database, 2551)

Genes, continued:
SERHL, ARK2N, GABRD, BTG2, SELENOK, CPNE7, ENDOV, LYL1, SFXN5, CCNYL1, ATMIN, RPL36AL, SNX29, RBBP8NL, PIGQ, DHX58, PADI2, LCA5L, CHST1, PTPN2, L3MBTL1, PLPP6, GPR132, PEX5, OGFOD3,
MZB1, GSTM2, NCF4, POLM, MTMR6, LOC283683, APEH, PRMT5, MMS22L, POLRMT, PFDN4, PFN1, MTM1, PIK3C3, COX8A, ARSG, NSD1, SMARCC1, ISY1-RAB43, NOLC1, SCAMP3, FKBP10, PIK3R3, STARD10, CHRNE,
DAB2, LINC00226, AP1M2, STX12, ATP7A, ANO10, HMGN4, RNF151, IL12B, FZD8, MPP1, RAD21-AS1, SNHG6, EMID1, CCNI2, PAN2, POLR3D, AMBRA1, RASIP1, PHF12, PLRG1, PCM1, ATP6V0D1, ARL2, IL13RA1,
CCDC9, SERPINH1, ARL6IP6, DOCK1, RPS15A, NAA20, POLR2J3, SNORD58A, FCHSD2, DNMT3A, MUTYH, MTRNR2L3, NKTR, FBXL20, CASP10, CTDSPL2, ANKRD34C, RAB3C, AGO3, PPM1N, C8orf44, AIP, SEC14L5, PRTFDC1, GYS1,
PUDP, ADAM23, RFC3, ACAD9, LOC653486, LPXN, DZIP1, COA7, C11orf58, NBPF14, LPP, ARHGEF35, LHB, LOC653160, CFAP298, GPR176, MAP3K4, TAMM41, EFCAB6, AMIGO2, C2CD2L, CUTC, ANXA7, SETD7, SPI1,
CDC20, RBP7, SP9, STK17A, ARPC3, LINC00471, SF3B3, IL27, TMEM250, H4C9, LTA4H, LPCAT4, COL6A5, SOX21, HPS5, BABAM2, PFDN5, STPG1, HEYL, CAMK2G, MYD88, MTMR4, DACT2, NPAP1, AFDN-DT,
LOC143666, MMGT1, PEX10, NFIX, COL27A1, MTTP, LOC100506746, PPM1M, DNAJC25-GNG10, MAML3, OCIAD1, BAHD1, DIPK1B, RAD23B, CADPS, PM20D2, NKX6-2, HMCES, KANSL2, SYNJ1, FGFRL1, CRIP2, MIR3655, NOC4L, HDGFL2,
LRATD2, HAUS5, PSMG3, KAT5, CSTF3, KAT8, CHD1, CREB3L2, NAA38, COIL, BLZF1, RPL41, IRF5, RNF208, RBM20, RAD9A, CYB561D1, SCAF11, STMP1, ITGB2, ACSL3, PLEKHG1, CCDC142, COMMD9, HBP1,
MIR4322, SNAR-A1, SERTM1, SDHAF1, SERPINB9, PODNL1, P4HB, HSPA1L, ANAPC5, PRDM2, FIRRM, PGGT1B, SLC16A3, MLXIPL, NDUFAF8, CCDC50, DIP2C, UQCC6, DFFB, FUNDC1, SENP3-EIF4A1, CEP43, OGT, B3GALT4, NXN,
PMS2P5, RRBP1, DDHD1, MIR10A, HAUS2, NSUN5, ACTR3C, AGGF1, TBC1D10A, ING1, ADGRE2, SNORD114-27, CLP1, MAF1, ATPAF2, SLC52A3, ADAM9, KCNS1, PROX1, ABI1, CD24, LMNTD2, H2BC7, ELOVL5, COLEC11,
AGAP9, NUP43, DARS1, MYRIP, SERTAD3, COX6A1, EBAG9, MTARC2, AMDHD1, SLC26A10P, NPB, MYO1F, FOXD4, SNORA16A, SART1, MOB4, STRN4, IL17RB, KANSL3, MRPL55, PACS1, H4C15, PTPN4, CDC123, PLGRKT,
ARK2C, KRT17, GINM1, EPHX1, INPPL1, SDR42E1, NPHP3-ACAD11, H2BC4, PRKRA, LOC100288846, CLSPN, MRPL37, DLX6, SLC30A6, COX5B, RAP1B, BHLHA9, LBR, LOC646626, MIR3124, KIAA2013, KCNK13, MAPK14, AK3, COX4I1,
LHPP, FUCA1, MED13L, HASPIN, ACSL1, PTPMT1, RNF19B, CCND1, RPUSD3, OBI1, GABRG3, GCC2, SHARPIN, CNOT6, RETREG1, LEO1, P2RX3, LSM7, PGAM5, COL15A1, SENP2, MYH9, DEDD, MKRN2, MRPS6,
RIPOR3, LOC440600, PREP, CFAP68, GFPT1, BIK, MTCH2, MRS2, EIF4EBP1, ATP8B3, FBXW11, CCDC137, PIGX, ROBO3, IL11, AHI1, EDEM2, COL5A1, CLCN7, RNF31, ORAI1, CALB2, FANCE, MCPH1, ARID5A,
SIRT4, INPP5K, LINC00612, OR2L13, RNF103-CHMP3, MAPKAPK5-AS1, NTHL1, RSBN1L, KLHL20, CNNM2, ACOX1, DEPDC4, SLC39A13, CAV1, ATP6V1G2, PLCB4, AP2M1, MIR1915, MIR130B, LOC100133920, SMIM8, CNTFR, CRADD, PNO1, FAM193A,
CRYBB1, MUC1, CDCA2, COQ9, GTSF1, TNFRSF10A-DT, LRRC8B, GLS, AGO2, MGAT4A, HS6ST1, FBXW4P1, ARMC1, MON2, MARK2, MPRIP, DDAH1, PPM1A, C10orf88, FAM124A, PCDHGB6, AOX1, RNF115, DEAF1, PCLO,
NSMCE4A, FAM117B, PTK2B, APPL2, GPRC5C, LPIN1, IFT46, ADRA1B, PDAP1, KLHL32, S1PR5, CYP11A1, MAPK9, BRD9, LEPROT, WASHC2A, CDT1, HOXA4, IHH, PTTG1IP, FUT7, RPS14, DRD1, MET, HEMK2,
CIRBP, HELQ, CAMKMT, HNRNPH2, CD37, MIR3913-2, HAUS3, STAG3L3, AMPD2, D2HGDH, SPAG7, DGKE, SLC3A1, SMS, NUDT16, SPN, PGAP3, OPN3, CGREF1, SLC24A3, CACNA1H, DNALI1, BCAS4, C3orf70, KIFC3,
PTPRH, CHRNB4, HFM1, AHNAK, BLOC1S2, AAGAB, FTO, ODAD1, DHX40, SNORD99, NLRX1, DUX4L6, DDX53, SNRPD3, ARMC7, EMX2, ACTN1, NR4A3, DLEC1, PAAF1, C5AR1, ASAH2B, SLC35B3, MIR3615, RNH1,
POLR2F, STX5, PIGK, ATRIP, MDH2, NDUFV3, SREBF1, CEBPZ, FAM135A, SLC60A2, PEX13, PLXNB2, CDK2AP2, KIAA1191, PSMA3-AS1, MLNR, SPDYE2, KLF9, LHFPL2, NMD3, SLC35A1, PSRC1, LDLRAD4, COX5A, HIGD2A,
HIC1, PRSS36, DPY19L2P2, HSF1, PCDHA13, CCDC102B, ZBED11, GNB1L, LINC00239, PCDH8, PSMD14, RSRC1, GPATCH11, EPHA2, NEDD1, FUT2BP, PSORS1C2, BRD10, ETFRF1, ARHGAP31, MIER1, SNAR-C5, NSUN6, SYT5, TAF6,
CTDSP1, SLC16A6, CABIN1, SLC6A8, STK32C, GDPGP1, ERO1A, BRIX1, MRRF, H2BC26, AGAP2, OSBPL8, MIR4707, OARD1, MED4, NADSYN1, HSPA8, CCDC91, OVCA2, PIGB, ABHD17B, MRI1, GGA1, SMNDC1, OSMR,
DENND10, CYP26A1, KCNAB2, FMR1NB, FKTN, DNAL1, CHRDL2, SLC7A4, KRABD1, FANCC, DUX4, GTF2H3, ANKRD34A, FFAR4, EXOSC4, RPRD1B, SLC26A11, PRSS21, CSPG4, SRP9, ATP6V1A, MIR4777, C22orf39, NGEF, RBKS,
ATP5F1E, CKS1B, FRMD5, ACOT1, NAGK, MKRN9P, PNRC1, STK39, EED, PKN2, GIT1, SLC25A4, SP2, ABRAXAS1, CFAP263, INPP5A, NUCKS1, RPL36, ITGB5, NAT2, SSR4, CHST8, SCGB3A1, MAGI1, MBTPS2,
SNORD29, CCNG2, GSTP1, RDH10, MOCS3, DDX19B, ADRM1, PRKCI, HOXC6, OSGEPL1, SPAG8, COQ8B, STRIP2, PAX7, RPL18, CHRM2, ITGA3, FRYL, NARS1, GPBP1L1, FAM169A, EPM2AIP1, GAS7, PKD2, NFE2L1,
CENPBD1P, HELT, MIR150, DMAC2, GIPC1, MRPS35, HSPA5, GRAPL, FAM199X, STK32B, STAT1, EIF2A, ELK4, AP5S1, EXOSC3, GTF3C3, CENPA, RING1, PENK, SPSB1, SLC9A3-OT1, EIF4A1, LOC729911, ATP2B2, KCNA5,
C14orf180, SPPL2A, ANKRD42, NDUFA8, LENG8, IWS1, FXYD5, HEATR1, HPN, FJX1, LINC01465, NHLRC1, BLOC1S6, NFATC2IP, RCCD1, BRD2, NPLOC4, OAZ3, RASGEF1A, GRN, CPSF7, SLC4A1, FBXW9, NRM, LOC100287944,
CCDC12, SLC27A3, STK38L, GAN, SKAP1, ANXA8L1, LPIN2, HOXB5, FAM43A, CT45A1, CCNQ, EGR3, SNAPC5, LOC407835, RBM7, DCXR, PLPP4, ATP6V1E1, PAX1, INSL4, ARHGAP45, QKI, LOC441204, DDX1, F2RL3,
SPATA24, PANX2, NDUFAF4, ANP32A, FES, PRB2, MAP4K1, TARS3, ATP1B3, COQ5, RAVER1, MIR24-2, MAP1LC3A, SLC41A1, RAD52, HS1BP3, RPL23AP53, PIN1, SLC35C1, PRRC2C, PSG8, SENP1, IL6ST, NUDT4B, KMT5B,
SLIT1, CREB3L1, ADISSP, TARS2, RC3H2, SCFD1, SLC7A6OS, SSR4P1, FOXRED1, GPR158, SLC44A2, MIR1539, CARF, RBM6, PALM3, ADAMTS17, CALM2, PRDM14, CHP1, RPL18A, MIR4251, SRGN, PCYOX1, PWWP2A, EIF3L,
MAP3K11, CD33, FAM89A, MIR517B, REV3L, E4F1, LMO4, SFMBT2, GUSBP15, SNRPA1, ANKRD52, CAPN5, LMF2, GMEB1, PARN, COPS7B, CILK1, ALMS1, IL27RA, PRAMEF11, FBXL17, GRAMD1C, GFM1, PTBP1, PLAA,
HPS1, MFN1, ARL6IP1, CROT, GLIS2, IQGAP1, PATE2, KIF13A, RNF170, SKAP2, CIAO3, CCDC159, RNLS, GSX1, CPAP, SOX15, RNF103, CALM1, ERBIN, CFAP410, FOXG1, SYCP2, POU2F2, EBNA1BP2, IMMT,
INTS8, ETFB, NDUFA2, DIPK2A, MIR4519, SMPD1, SPEF1, NUDT3, IL7, EXTL2, EFCAB14, NPM3, PRR29, EIF3D, CBR1, KIF4A, SMIM29, FRMD8, SFMBT1, SPC25, SELENOF, DNASE1L3, MAP1LC3C, FBXO16, EBF4,
EVX2, SCAMP2, NRIP3, MKRN1, RNF7, BROX, PIGP, MDFI, CCNQP1, H2BC11, PLEKHG3, ACTA1, RABEPK, SHMT1, NFATC3, APOM, NAP1L6P, LRRCC1, ST13, ARAP3, IST1, HRH3, ARFRP1, MYOD1, COPS5,
C14orf119, CENPT, KMT2E, NUP58, PI4KA, CTDNEP1, OSBPL11, ENTPD5, MIR4801, QRFP, ATXN7L2, MSANTD4, HAPLN3, MIR200B, CCDC71L, HIPK2, HINT3, GPR31, PRR5, GLDN, LCE3A, SLC16A12, RANBP17, STK32A, KRT80,
ERG28, LRRC14B, SLC22A17, SYT15, NOL7, PRPF40A, PCNA, RPS2P32, AMZ2P1, ESPNL, PELI3, ENTREP2, CAMLG, C8orf34, FAM222A, NME1-NME2, ESYT1, SCAND1, MARS2, NIPAL2, GNB1, ETS2, DPY19L3, SSB, LOC284648,
SLC12A9, MEX3A, RUFY1, CCDC152, FAM171A2, GLE1, NHERF2, PCNX3, SLC25A51, CEP290, REXO1, KCNK5, MIRLET7BHG, E2F2, FOXL2, ASXL1, SKIC2, CEP85, IGSF21, MRC2, DNAAF5, RHBDL3, KIAA1143, NDUFS5, IGF2BP2,
FANCB, SP5, MIR3158-1, ABHD14B, PRODH, CRLS1, FERMT3, CORO1C, APAF1, SARNP, RARS1, DOCK4, CSTF2T, LYRM2, FAAP20, LAMTOR5, LARP1B, SNX27, GPN2, ANGPTL6, KMO, PARL, PRPF6, H3-3A, CC2D1A,
SEC61B, NCSTN, ITPRIPL2, STPG2, MIR4530, HILPDA, AS3MT, LOC100288748, CBLL1, ANKRD36, TANGO6, RPS27, FERMT2, PTP4A2, PSEN1, MFN2, SLC35H1, SMTN, CNNM1, HCFC1, HBM, ATG16L1, HYOU1, MIRLET7I, SPATA12,
ANKRD20A1, LRRC40, H6PD, ERICH1, MTMR14, FAM20A, DHRS4-AS1, ST6GALNAC2, SOX12, APBB2, EXOG, CAMSAP1, ADGRA2, STX11, IL17D, MCM4, CAND2, GREB1L, H3P6, CEP41, ACAP2, MFSD6L, MIR4485, ABCA7, MAFA,
RNF181, PACS2, PDE7A, IL40, LMNB1, NEU1, AGO4, PUM1, ANKHD1-EIF4EBP3, PON3, NIN, CCZ1, CCN2, GOLGA6L1, ATP5MC3, KIZ, CXCL8, ABHD14A, SPAG4, MIR4252, CBX5, PSMD9, SERF1A, SLC20A1, NAA40,
RNF39, DHDDS, MUL1, DHX32, GGT7, RANBP2, FZD1, NXT2, LCORL, SOBP, NDUFA10, STIP1, SCARF2, CHGB, RPL23A, FBP1, EIF3F, LZIC, MRPL50, CDC37L1, SAR1B, LOC100130093, SPACDR, LIN28A, AGPS,
SLC30A1, CNPY2, ANKRD18B, SOX1, PYROXD2, COP1, GLT1D1, RAP2A, NOTCH3, NDRG4, ARHGAP30, DKC1, PRKAB1, SHF, SUPT7L, LONP2, SUB1, COL13A1, KIF13B, CHEK2, NUMA1, FNDC8, SS18L1, CSNK2A2, MAFB,
KCTD15, PTK6, NAALAD2, TSLIG2, AKR7A2, IGDCC4, BTAF1, LOC389332, CHTOP, CDKAL1, CLIC4, CENATAC, RASSF2, EOGT, PSMA8, GPR180, GOLPH3, SFR1, MAGEA1, EHD1, EFNA4, NKAPP1, NAT9, PTTG1, PAIP1,
AMACR, MRPS15, MIR4736, WDR97, RRN3P3, LPCAT1, E2F3, SNX3, PROCA1, CLCC1, SNHG10, KLHL28, GPR152, PICALM, ENTPD7, SUGP2, MEIG1, AGPAT4, CENPU, IDNK, SREK1, MYO9A, DGKD, LY75-CD302, MIR4784,
MITD1, CIDEA, LHX6, MED11, RHOBTB1, CENPC, CENPK, AKAP1, POLD3, RND1, KYAT3, HRH1, LINC01600, GPALPP1, DMRT3, CDKN2AIP, ALAD, POLR2A, CDK7, FKBP2, MUCL3, STARD3NL, CCDC24, NDUFS3, GPR26,
CARHSP1, DAG1, FOXF1, C20orf144, LMF1, PCDHA6, ATR, SLFN5, PLPP2, GOLM2, PTRH1, RSAD1, RAD51C, DPYSL3, FTL, ALPK3, PIGN, GPR68, PRPF19, SBDSP1, LENG1, LINC00652, PXT1, AIDA, SEMA7A,
ATXN2L, CHUK, ASF1B, HIRA, EVA1C, LITAF, LEMD2, RFK, E2F5, RPIA, MFSD1, RUFY4, MATR3, SYPL1, PRDX4, SLC31A2, RRAGA, CIPC, GOSR1, C2orf15, HOXB6, KCNK17, APLP1, KRABD4, SLC25A21,
BOK-AS1, CCNB1IP1, SWI5, CELF3, ILF3, ACVR1, CPA1, ROBO4, MRPS34, MIEF2, HIF1AN, IMPDH2, CLPTM1L, ELOVL1, LOC100190986, BRICD5, DDOST, MBLAC1, GPATCH1, GAA, PRPS1L1, PRKCB, C12orf43, LOC81691, LOC100130950,
GPRC5B, FAM220A, CBX7, NUDT12, HABP2, CTSZ, LINC00313, NARF, MRFAP1L1, PHF6, OR4F21, PTAR1, ROMO1, ENG, RPE, LAPTM5, PPT1, B3GALNT1, RPS9, CLOCK, BRF2, SPRED2, NHP2, GMPPB, CTNNBL1,
NTN4, EDEM1, NT5DC2, DNAAF3, PRIM2, DNAJC30, TWNK, LOC100507557, G6PD, MAP4K3, ARC, UTP4, POLG2, GMNN, ACOT4, PDLIM7, RNF19A, CFL1, CELF5, SEC62, IL15RA, NCCRP1, IRX3, CHKB-CPT1B, CEP162,
LOC100506207, BRD8, POLR3F, DOCK2, COX19, HS3ST6, HCK, LRRC75A, ANKRD33, MIR1-1HG, SMIM26, PEA15, DELE1, STAG3L2, LOC642361, SMARCD3, FAM168B, PLEKHO2, LOC100126784, MRPL12, MAP3K9, CHTF8, RETSAT, DUX4L3, PDE10A,
DCDC1, CD8A, FOXC2, NRP2, MIR3689D2, RBM24, NRN1L, CPNE4, DAO, RALGAPA2, NRN1, PRIMA1, SUGCT, REEP4, DMXL2, AXL, SNHG7, BNIP3, CLUHP3, MYL5, SRGAP2B, EFNB2, PRSS16, LY6K, LRRC73,
POLDIP2, DUX4L4, GIT2, MIR3689E, H3C14, SNRNP200, DRAM1, SACK1D, HINFP, BCL11B, SUFU, MIR1227, EPCIP-AS1, ASB16-AS1, PALS2, NUP42, CREBL2, PRSS27, BARHL1, HARBI1, KCNJ4, INSYN2A, POLI, EPN1, RIOK1,
GAB1, GFER, MRPL16, CHFR, DYNC1LI1, POPDC1, PDXDC2P-NPIPB14P, ATG13, ANXA4, CCDC28B, FAM24B-CUZD1, PPRC1, METRN, MMUT, PBX2, CLCN2, PPP6R1, ARL5B, RNFT2, LOC652276, NEDD8-MDP1, HAUS4, ORMDL1, RRAGC, ADAMTS6,
SMIM19, COG8, METTL1, LOC100288842, SECTM1, RAB27A, EMC9, FAM217B, SLC49A4, MNT, RHBDF2, MAPKAP1, TBC1D17, RFX3, KAAG1, PLSCR2, SUV39H2, RBM41, MTA2, BAG1, BTN3A2, DHRS1, MORC3, KAZALD1, BBOF1,
LOC400548, LOC374443, DLL1, GPX3, PPP1R26, SCRN2, MCRS1, ELMOD2, MTIF3, ABCA3, ANAPC13, C2CD3, DPH3, C1orf115, RAD51L3-RFFL, CACHD1, FARP2, MMP23B, NLGN1, AIFM2, CCNK, JMJD6, OPRL1, RAB4B-EGLN2, MTMR1,
CNDP2, ADH5, HACL1, CDC73, NAB1, COX7A2, RET, HNRNPA1L2, LOXHD1, MND1, RAMAC, RIN3, H2BC20P, NOP10, CD3D, CDCA4, MOSPD1, DNAAF8, SULT2B1, COQ10A, ADSL, MTRES1, B3GAT2, CHADL, GUCY2D,
SYS1-DBNDD2, KLHL27, CWF19L2, RAD51D, SUV39H1, RNASEL, SDHC, CT55, CNOT7, CSMD2, METTL18, IER2, ICAM5, RPL5, B2M, SLC36A4, CRYBA2, SP3, ODR4, SDAD1, NUFIP2, PRSS33, GRPEL2, CUL9, EPHB6,
COMMD5, COXFA4L3, TSLIG3C, SLC38A6, C9orf78, FGF4, ARMC10, SEC31B, PRR14L, DISP3, CFAP61, C5orf24, KLLN, NPM2, IRX6, ELP1, IDH3B, GNMT, LOC100130880, NUCB1, MED20, PRSS50, PLD2, SHISA5, ALKBH4,
HPF1, NOP16, PPWD1, ONECUT1, MCTP1, MRPL51, ADIPOR2, RNFT1, SRF, GFM2, PGM3, LOC100272216, FBXO45, PATL1, LSS, PRKCG, COX7B, RELCH, RAD1, H4C13, CDC42EP3, BHLHE22, CASP3, SERPINB6, MIR3180-2,
RNASE4, FANK1, SLC2A4RG, H4C8, CD68, RPA1, ATF2, AFAP1L1, PLEKHA8P1, ABCG2, GTPBP4, CCDC150, BRAT1, FAM241A, ITGA6, PEX16, DVL1, AP1S1, ABCC4, PDF, MARS1, GTF2B, HCG25, MORC2, KTN1-AS1,
SLC71A2, SPCS1, ACP2, PFKP, HPS6, PIERCE2, LINC00336, PALB2, LOC399715, TALDO1, RTL8A, CYP26C1, DNAJC9-AS1, SLC67A1-AS, CRNKL1, NUCLEOLIN, FADD, NR1H2, SNAPC1, EPS15, SPTY2D1, MORN1, CCDC154, ZBED8L, RAB3IL1,
DNAJB6, SLC19A1, DUSP19, FAM151B, ARMC9, FYN, RPS6KA4, LAPTM4B, MKNK2, DRC8, NPDC1, SERHL2, KLHL29, FOXJ3, JPX, MYRF, CEACAM21, MIR27A, JMY, MECR, ADRB1, ZNF22-AS1, NFYA, EXOC2, POP1,
FTSJ3, FNBP1L, LRRC57, CAT, SMA4, MINDY2, ARFGEF3, LAPTM4A, CCDC69, FAM167B, HNF4A, PDE4DIP, PRPF18, PDLIM5, MTSS1, PDHA1, SMPD2, GIN1, PNKD, SNX13, CXADR, EPB41, LOC100499489, DNAJC3, PDGFA,
LOC100130872, SPRN, MIR3131, CHRM1, MIR4651, ENTREP1, LOC283922, TAOK1, GBA1LP, PRKY, CYFIP1, DCAF4L2, LAGE3, SUSD6, GP1BB, ISCA2, LATS1, LOC283731, MAK, PLEKHF1, CRELD2, ART5, OSBPL5, MYL6, FAM149B1,
SH3GLB2, ENTPD8, MIR4687, COQ3, SERTAD2, BRI3BP, FBXO43, GRIN2D, SLC35B1, FCGRT, CD79A, ITGB1, MIR648, PIK3R1, ACER2, S100A11, PHF8, BTG1, FLJ21408, CDK18, SEC23A, LXN, PWP1, MIR3917, LCA5,
KLHL25, PFN1P2, GCAT, CCDC18, ABCD3, CISD1, MTRR, HOXC4, LOC100272217, CXCL2, KSR1, RNF113A, SAV1, MAK16, MTHFD1L, SNRPD1, RDH14, HYKK, C2CD2, SYVN1, SLC27A2, PICK1, SRSF8, LRRC41, GIMAP6,
DOK7, SYNE4, ABHD14A-ACY1, RCOR2, CYP2J2, RPL32P3, BAGE2, AP2A1, FAM224A, ADA, CFDP1, SERF2, MIR4757, MAP2K5, RNMT, IFNAR1, MIR3154, KIF27, DCHS2, POLR2J4, PLXNB3, SGMS1, CTSLP2, RAB1B, SKA2,
H2AC17, MAP2K7, PRKACB, OTULIN, ABHD3, GLRX3, NR2F1, HNRNPH3, COG7, IFNGR1, BRD1, SNX17, SLC9A7P1, GPR87, ARF3, DOT1L, SZRD1, PAK4, CHKA, MELTF, PLPBP, PIK3R4, MTF1, SHISAL2A, ANKRD39,
ADM2, FGFR2, HVCN1, CBARP, GPATCH2, PPIG, BRF1, RAB8B, MIR33B, C8orf44-SGK3, B3GNT9, APC, EXOC7, GNG11, MYL6B, PPARG, IRAG1-AS1, AFF4, GMDS, PRSS12, COPG2, SZT2, NRBP1, PSG9, GLRX,
CDKL1, ID2, BFAR, PLK4, GSDME, KCTD17, MED12L, CARD19, DBNDD1, LYSMD2, DUSP2, MIR202, PSMD10, NFKBID, SPRR2F, SERP2, IRX2, BRWD3, POP4, TARS1, POLA2, RSPH1, SEZ6L2, PVALEF, HS3ST3A1,
GEMIN8P4, HES6, GABRA5, ATP6V1C2, ERCC6, STAG2, JPH4, NPR1, SAMD11, RPL36A-HNRNPH2, ME2, DNAJC11, FAM8A1, DTNBP1, DNAJC6, EIF5A, SFSWAP, PACRG, FHIP2B, SLC5A11, ELFN2, SNRPE, ARFGEF2, SLC26A6, AIFM3,
HDAC7, HSF4, MARK3, MTR, ETV5, E2F8, CHRD, MAGOHB, SARDH, PCBP1-AS1, PBK, METRNL, FLT3LG, QRICH2, PSKH1, AUH, LZTFL1, KIF20B, FAM20B, P2RX4, ARHGAP23, CELF6, PDCL3, IER3, ASB13,
DYNC2H1, ATP8B1, RFESD, DKFZP434A062, DBF4, LIMK2, DGKH, MYO1C, PSMB5, OR52A1, SPHK1, MBD1, CSNK2A1, GDAP2, ABHD2, PRR20D, ELAVL2, MIR572, PTEN, SNORD12, DBIL5P, RTN4RL1, SYMPK, CYTH1, MCOLN2,
PHF1, NGDN, SLC7A5P1, RIMBP3, PRSS22, IBA57, MIR4678, NEU3, MIR193A, IVNS1ABP, DUT, SH3PXD2B, MAPK8IP2, RHBDF1, IMPDH1, MIR632, GTF2IRD2B, BET1, B3GNT2, POLR2J2, ENDOD1, ATP11B, SKI, PALD1, BMS1,
RTN4, RAB25, DSTYK, SNORD114-28, STK35, EXOSC1, ASCC3, DEMA1, CARD8, DCBLD2, EHD3, SEC11A, SCAP, SPIN3, NR2C2AP, RAD23A, RAD9B, FMO5, SHE, BPHL, KLHL30, LINC00473, GXYLT1, ANTXR2, KPNA7,
NAA35, PGD, SNHG20, PHKG2, LRRC58, FRA10AC1, CEP250, DDX51, KRTAP5-5, EIF3E, IP6K1, RABL2A, SPRY4, PAXX, LOC100287015, CHSY1, HIPK3, MIR30A, SPG21, PSMA2, INHBB, SLC22A20P, RBM33, MIR3186, ABCC10,
FAM138C, HERC5, KMT2B, IL4R, GPAT3, FREM2, ARHGAP5-AS1, RNF139, SPON1, SCNM1, SNORA65, INTS4, ALDH6A1, ALDH9A1, SNHG4, NACA, SAMD13, ABHD15, C1RL-AS1, ADGRB1, PTDSS2, BHLHE23, PMAIP1, MIR4767, POU6F2,
SPDYE5, HHATL, MIR3651, NCBP1, GAS5, POP5, FHIT, DNAJC18, SIDT2, HMGN2, NDUFS2, OSER1, PTPRVP, CHST15, LRRC27, PIKFYVE, SNORA84, ASPH, PLAGL1, CHERP, DYM, EP400P1, ZNG1A, PCK2, SPO11,
MIR941-3, SPON2, GATC, LOC100289561, ITFG1, EFL1, MIR423, EPHB1, ANKRD17, DISP2, FAM110C, GPR155, MED15, CLDND2, CMBL, POC5, ADAP1, HS2ST1, SOX17, HMGCS1, DENND1A, HSBP1L1, NRDC, NSUN5P1, PROS1,
CPSF4, CPNE8, LNPEP, DZIP3, RNPEP, PBLD, NOL4L, SPAST, ARSA, LOC100289230, CRLF2, SRXN1, PRR20C, NANS, AJUBA, LETMD1, RAC1, RBBP4, ERICH5, NCDN, CDR2, HR, GLRA3, ETV6, PPIL1,
ST7-AS1, FASTKD2, HROB, LYPD6, ALG12, SNORD4A, PPOX, GTF2F1, FRAT2, CCDC59, EN2, P2RY11, RIN1, SETD9, PPP1R21, SPIN1, TEPSIN, RBL1, PET100, NELFA, PGBD2, RNF217-AS1, LOC150776, FLJ13224, SLC7A14,
LOC220729, LZTS3, EIF4E, CAMK2B, ALG3, MAN1C1, SMPD4, CORIN, LOC100270746, LDHB, SNORD35B, SACK1E, RASA4CP, ITPRID2, MIR4505, LOC401052, STX17, BMP2K, LINC00339, PDIA5, COL2A1, OAT, SNAR-C2, SMG8, FLYWCH1,
PCYOX1L, ABHD10, PKN3, TARDBP, DTNB, LSM3, RIN2, HOXC10, SAXO5, AHSA1, BET1L, MAN2B2, CEP126, CCDC170, GTF3C2, COG4, CPSF6, SLC47A1, GAPVD1, ATXN3, GDF15, EIF3B, CYP1B1, HACL2, JMJD8,
CDC25C, OLIG2, MED14, SMCHD1, ANKRD20A11P, C9orf43, NPFF, MIR1306, NAMPT, CLPTM1, GPR62, ABO, SHOC2, ADAM11, CRACDL, KIF20A, CHN2, LRWD1, BRCA1, MRPS18C, HELLS, B3GALNT2, RGMB, SIKE1, RAB11FIP3,
ACADL, GON4L, MORF4L1, PGF, HJURP, C1QBP, MIR4521, DNAJC24, GALNT10, SMARCA5, GLOD4, ASCC2, PIEZO2, SLC66A3, MTHFD1, ADRA1A, CCDC126, LAMB1, LYPD1, SVBP, SPINT2, SSR1, FASTKD3, SLITRK5, CDC6,
PIGC, ILDR1, RMP64, EPB41L4A-AS1, MAP1B, DRC4, MAPK13, DDX46, BORA, MIR1184-1, ITSN2, EIF3M, NAV1, LLGL1, RILP, ARPIN-AP3S2, SESN2, NSUN7, ABHD12B, IQGAP3, FKBP4, SENP3, C19orf81, EIF1, IRF4,
HERPUD2, NUFIP1, CD151, ERP44, HEXA-AS1, BCL10, DENND1B, RBM18, DDRGK1, CERCAM, SPDYE6, DTD1, SNORD55, DLL4, DUSP5P1, H4C1, LMBR1L, PSMC1, TRMO, STUM, ATP6V0A2, RFNG, DYNC1I2, AARS1, ADAMTSL3,
PLBD2, OVOL1, ARPP19, FBN3, INSIG2, LOC100505782, RNF144B, NFAT5, CNR1, CAPRIN2, AP1S2, MARVELD2, SEPTIN8, BARX2, TARBP1, BMP3, ANKRD26, GOLT1B, S100Z, CACTIN, NEAT1, IGSF3, ITPK1, STT3A, CYTOR,
RWDD2A, CLEC14A, PTPRB, NQO1, LRRC45, MLYCD, FAM27B, GART, ECHDC1, MUS81, NKD2, DZANK1, LOC645166, TOGARAM1, LAP3, LRP6, ANKAR, AP3S1, HIGD1A, FBXL13, FAM76B, CRACR2B, NPAS4, LOC100294362, NWD2,
IMPA1, RESF1, COLGALT2, HDHD5-AS1, MFHAS1, SNHG29, APLF, CASD1, MAPDA, LHX3, PLA2G7, NHSL1-AS1, SERAC1, SOS2, POFUT3, KAT2A, SP4, SIRT5, PPIH, GPI, ATP5MC1, ALG10B, MCC, QPRT, PSME2,
NDUFB6, C8orf76, GOT1, ERCC4, KBTBD13, GOLGA6A, NCMAP, MIR4488, FRMD4B, PLBD1, IFT122, ATG4D, RANBP6, GPR137B, DISC1, SNORA61, ATF1, SDHAF2, DRG1, MAPKAPK2, PLCH2, ANKRD20A3P, KRT18, ADAMTS14, ATP5F1D,
MAX, SEMA3B, FER1L5, SNORA78, ROGDI, MINDY4, EEF1A1, HSDL1, CCDC77, JAM3, DUX4L8, GCSH, F8A2, NRXN1, MCM3AP, DBT, BOLA3, BRIP1, CRIPT, PITX1, N4BP1, EEF2K, HTATSF1, MINPP1, MIR4441,
PLEKHH1, DYNLL1, LOC440300, CD274, GTPBP1, FOXN3, IBTK, MYO19, ATXN7L3B, GBA1, GADD45G, PLEKHN1, RDH11, RIOK3, POMZP3, RUMY2, ACTR1B, IRF2BP2, MSANTD2, H2AX, GABPB2, DAAM1, NR1H3, SLC4A2, HSPBAP1,
PPP1R13B, H4C11, RPL8, SLC33A2, ZNG1E, CYP2D6, RABGAP1, MTMR3, GOLT1A, DPF1, CRTC2, GLTPD2, NCR1, MPC1, SLC22A11, ANKRD27, INIP, DUSP3, PIP5KL1, JADE3, POLR1B, FAM216A, TAF4, SDC2, CHRND,
PCDHGB1, FGF19, PRICKLE4, ACVR2A, PDCD6IP, HOXA13, MIR196B, CARD10, H2AC8, SSTR4, GEMIN4, COPZ2, PIAS3, JUP, JPH3, FOXF2, BRD7, SEL1L, LINGO1, PRPF3, ATM, KCNMB4, PON2, CFAP299, ADD2,
RMND1, GNPAT, ZFTRAF1, ITM2C, RPTOR, ATP11A, TANGO2, PRAMEF9, MXRA7, KRT12, MMS19, CDC7, RNF121, FAM221A, CCDC148, GPC6, MED26, CLNS1A, SLC6A1, ATP6V0E1, CT83, MIR762, PRLHR, NPHS1, EFCAB13,
PCNT, CHGA, MAPK8IP3, OTUD3, SNORA26, KIAA1958, ITGB3, SEPTIN2, OSTM1, GATA5, BIRC6, PSMA5, ATG7, MSH2, SELENOW, KIAA1586, GALNT4, NFAM1, LRRC3, COPS2, FBXW2, PTPA, SLC25A3, MYO18A, EDF1,
GTF2H2C_2, SYK, CNOT9, SNORD76, RASA2, NIP7, NYAP1, NEO1, SEPTIN10, EEF1A2, DPYSL2, CSNK1G2-AS1, PSMB10, ASGR1, SCARNA27, EEIG1, FAM224B, NKIRAS2, H2AZ1, MRPS28, NPHS2, RUFY2, CTCF, CBX2, AMOTL2,
CYB561A3, MTREX, CHST11, ADCY5, RAD21L1, RHBDL1, PIH1D1, FCF1, CCT3, C1orf54, SLCO4C1, NEFH, LOC440700, KLHL5, GTF2IRD2, LOC154761, ADM5, INHBE, BAD, CCDC22, KAT6B, LSM14B, RELT, MTMR8, CADM1,
LRCH3, GSTO1, GOLGA8EP, MALSU1, BIRC5, FEN1, HNRNPD, GATD3, GDPD5, SFRP5, SOFU1, ARNT2, LDLR, PLPPR3, MACC1, FADS3, RELA, GLIS3, ATP5PF, LOC100287036, ECSIT, MIR320A, NUP205, CA4, JMJD4,
CCNL2, BCKDHB, ISM1, BPNT2, GSTA4, RIDA, CSNK1G1, SLC26A1, PLEKHM2, GP5, MRPL36, ATP13A2, PPP1R2C, NECAP1, FAM157A, NPW, ACP1, C17orf107, HEMK1, CYB5D2, NACC2, FSIP1, NKAPD1, NR2F6, PML,
CCDC110, RPL23, EPB41L5, RER1, ERI1, PMS2CL, PLAG1, SPAG5, MIR4766, EXD1, PPME1, SLURP1, FBXL4, COG1, FAAH, AIG1, DHRS12, CPSF1, SLC40A1, ARHGAP10, MSRB1, MZF1, GARIN5A, P2RX6, HCLS1,
PPP1R15B, LRRFIP1, ST8SIA3, RPL17-C18orf32, GOLGA6D, LIN37, SBK3, CELSR3, PSMD2, NPL, FARSA, RUVBL1, HEXD, GPSM1, BMP8A, LRRC8D, CDK11A, ANTXR1, MSI2, RPL21P28, HIPK1, NDUFA5, KCNE5, SLC25A11, EAPP,
MRPS23, ARL1, CIROZ, ANKRD13D, BAGE3, LOC729737, PARP3, SLC22A3, SUPT16H, AGBL2, ARL8A, PAX8, DRC3, RAET1K, PAXBP1-AS1, ARRDC2, AIRE, BCL9L, COG5, FAM78B, MIR3190, STC2, SPOP, H3C1, SCAF1,
DRC2, LINC02210, MED27, CT45A2, SPDYE7P, SNORD42A, HERPUD1, PDGFD, NOA1, FTSJ1, CFAP97, AQP8, ACVRL1, MIIP, SSBP1, FLVCR1-DT, MGRN1, SP1, QTMAN, C4orf36, MARCHF2, DNAJB2, NAGLU, ITSN1, PPIE,
RFX5, MDH1, MGAT1, PAX6, RAC3, ACBD3, PHF19, ACLY, PCDH12, CCBE1, MIR3179-1, CNOT10, LSR, PDIA2, NIBAN3, SLC38A3, IFT43, C1orf210, LOC100132831, HERC6, CCNE1, PNKP, MRPL2, AKR1A1, LOC100132077,
FBXL16, CCT6A2P, QTRT1, EPG5, ARHGAP19, ANKRD18A, MIR129-1, CSRP2, RALBP1, LINC00466, PHF14, MTFMT, MIR3689A, LOC728175, MAP3K5, EDC3, FAM86B2, APOBEC3C, ATP5PB, POLR1A, RNF26, ACTL10, DSP, DHRS3, SF3B4

Link: http://www.ncbi.nlm.nih.gov/gene/2551
